# homologous chromosome segregation

Organism: Drosophila melanogaster
Source: Gene Ontology annotations
Aspect: biological process
Evidence codes: IMP mutant phenotype; TAS traceable author statement

The cell cycle process in which replicated homologous chromosomes are organized and then physically separated and apportioned to two sets during the first division of the meiotic cell cycle. Each replicated chromosome, composed of two sister chromatids, aligns at the cell equator, paired with its homologous partner; this pairing off, referred to as synapsis, permits genetic recombination. One homolog (both sister chromatids) of each morphologic type goes into each of the resulting chromosome sets.

Genes annotated directly (4):
- mtrm (matrimony): involved in, IMP PMID:14573476
- cort (cortex): involved in, TAS PMID:11700288
- mei-38 (meiotic 38): involved in, IMP PMID:18757915
- grau (grauzone): involved in, TAS PMID:11700288

Further genes annotated to more specific terms (13):
ball c(3)G cona corolla Fancd2 Mps1 narya nenya Nipped-B SA1 ssp2 uno vilya

Identifier: GO:0045143
Synonyms: meiosis I, chromosome segregation
Parent terms: is a meiotic chromosome segregation; part of meiosis I
Child terms with annotated genes: homologous chromosome pairing at meiosis (11); meiotic metaphase I homologous chromosome alignment (2)
